Asthenes dorbignyi: curated Gene Ontology annotations
Source: UniProt-GOA
Evidence codes: ISS sequence or structural similarity

mitochondrial inner membrane (cellular component, GO:0005743)
- MT-CYB (Cytochrome b): located in, ISS
